Organism: Mus musculus (genes given as human orthologs)
Source: Harmonizome dataset Allen Brain Atlas Adult Mouse Brain Tissue Gene Expression Profiles
Set type: tissue
Association: gene-tissue associations by differential expression of gene across tissues
Measurement: gene expression by in situ hybridization

High expression (429):
KIF3B, PTGER1, OSM, RGP1, EXOC3L1, FBXL8, TMEM169, KCNJ13, SMIM19, CC2D1B, BPIFC, RENBP, ZNF597, GARS1, C3orf62, PRSS58, ACO2, TFDP2, MRPL20, GHITM, WNK1, ZBTB18, ZMAT1, ZDHHC3, HIBCH,
MPC2, ST13, TENT5D, FANCI, MS4A5, ZNF212, ATP23, PYROXD1, TSEN15, PTRHD1, FERMT3, SQSTM1, DMAP1, RABGEF1, SEC13, ATP6V1G3, FGD1, NFASC, ZNF398, MRPL34, UBL3, AHCYL1, CFAP96, CPEB3, MVB12B,
KCNJ10, ATG2A, TREX2, ZFAND1, MMP2, HELQ, NDUFB3, C1R, RPP14, NPB, SIGLEC1, NAPB, TIMM21, SMAD6, LRR1, SFTPC, NAALAD2, THNSL1, SVIP, SEC14L4, CCDC126, MRPS2, DNAJC18, KRT73, TRADD,
MECR, DDX49, ITGA9, OSBPL7, TMEM102, NR1D2, MGMT, GPR107, SLC60A2, IKBKG, FBXO5, LPCAT2, COX11, WTAP, SLC2A9, C9orf50, LYSMD2, NAF1, CCDC85B, TNK2, SAXO6, HCCS, VAMP8, LRPPRC, BCAS1,
PLP1, ACTA1, WDTC1, PRKAG1, CABLES2, XAF1, DDX56, NGDN, SIGLEC8, SKA2, RBAK, PARP2, DTNB, CEP290, MEP1B, GGA3, S1PR2, OR10W1, PIGO, IL1A, PLCD4, SLC9A1, BCL2, TAL2, CSNK1D,
MRPS11, SALL4, ITFG1, MORC2, PHOSPHO1, MPC1, RECQL, NARS1, MTA3, MRPL47, DAXX, UBE2R2, CCDC42, NIPBL, PHPT1, TRMU, FSIP1, KLHL6, SMYD4, FOXR1, SHISAL2B, GLIS2, MRS2, FKBP7, ABCA5,
RUVBL2, LRRC3C, GPR183, INSR, ORC1, NDRG1, PLD1, JAKMIP2, FITM2, FBLN7, CCDC102A, ASAH2, KIF2B, HPD, H2AZ1, DDX51, NSD1, PKN3, FANCM, TSEN54, MYO6, IBA57, SSRP1, ADAMTS3, CHCHD7,
PRMT9, RRAGB, C5AR1, SPATA21, ELMOD2, WDR59, INTS1, TEKT5, NAALADL1, KLHL40, MRPL52, LOC100129361, C8orf82, MRPL3, ASXL1, NCR1, MRPS9, FBXO40, PHF24, GLS2, RALGAPA1, FRMD5, PLPP5, ZZZ3, MED28,
MRPL54, ACSS2, S100A13, HMGXB4, HAT1, ESRRG, DIP2A, NOL9, CCDC68, NIF3L1, UFM1, CLDN14, SIX6, ADAM32, ASXL2, SLC37A4, SCGB3A1, ATF1, NIBAN2, KCTD8, PAQR4, DPYSL3, EPC1, CENPL, MIPOL1,
ATP5MG, SELENOP, ZCCHC4, KCNA1, RCBTB1, ENPEP, DDX52, STPG3, PEX5L, SNRPD1, FUT9, SENP5, ITPR2, RNASEH1, PPIG, PDE12, OR13G1, GTPBP3, MUTYH, TMEM242, CPM, TDP2, OCEL1, ZNF146, NEK4,
P2RY2, GPR157, NFKBID, DIS3, CCDC121, PITRM1, TRNP1, CST9L, SP7, MOB2, ZNF367, DUSP28, COPS9, STAM, BRS3, LRRC26, CNTNAP1, FDXR, FBXO24, ODF1, COLEC10, KNOP1, HSP90AB1, CHGA, TNFAIP3,
MSANTD3, POLM, SLC45A4, B3GALT5, SIK3, NECTIN4, KIFC3, FGF12, EPM2A, ADAMTSL3, MFRP, VDAC1, IFT88, MAP7D2, WDR48, OCSTAMP, PRIMPOL, RANBP3, TRIM72, CAMK2G, SIAH2, CUEDC2, TMEM26, CRYAB, HECTD1,
TLK2, MRPS10, PCID2, SORD, TTK, KCNRG, PLEKHH1, GPX4, SLC25A33, SYNJ1, SNPH, JMY, HNF1A, PRXL2A, IFNB1, ANO10, NAP1L2, NABP1, TSG101, E2F4, ITSN1, PIGG, KDM3B, GAS2, USP8,
EAF1, MAP1A, FGF16, TMEM207, SHROOM4, POFUT2, TOMM34, CCDC38, CRYGN, WSCD1, RHOF, INHBB, TCAF2, LRRC61, CDC37, EIF1AY, FCHSD2, ARL1, GANC, ARHGEF6, PFN2, KANSL3, NOP14, LYSMD1, EPC2,
SCRN2, MVB12A, TMEM232, TAS2R1, C5orf47, GLUD1, DDX10, ENPP2, RWDD1, MUCL3, MRPL16, RPS18, SCRT1, TRPM2, TSC22D3, RDH14, SPIRE2, GNE, TMEM126B, NAT9, DAB2, POLR1F, MAFB, DCAF15, TGM1,
TOP1MT, STEAP1, ZDHHC1, SLC22A15, ITGA2, TGM5, ABCA2, GATA1, LRRC75B, AP1M1, MPHOSPH9, TRIM37, FBXL15, MRPS24, NOD1, TTC33, IREB2, ANKH, TTC23, ZNF605, LIPF, SFR1, OR51E1, MTREX, KBTBD3,
FES, GIMAP1-GIMAP5, PCM1, INO80D, PAQR9, GSN, PAFAH1B1, RADX, MARK1, ARL14EP, MREG, LMAN2, UBQLN1, NUDT4, EIF5B, NUFIP2, SLC29A2, SLC38A2, SMIM1, INTS6L, NDUFB6, KIAA1614, RRN3, GSKIP, GMPR,
CHPF2, SMCO2, SEC11C, NR1H2

Low expression (306):
AKNAD1, UGT2A2, POGLUT2, RAMP1, FBXW4, RMDN2, SLC14A2, TAF12, ZNF354A, LRRIQ4, LCN6, LRRC3B, PCDH18, DGKG, TPH2, PCDHA7, ZNF667, DNASE1, PTPRU, TRIP13, CHODL, DMBT1, C1QTNF2, CXCL13, C11orf91,
PDE3B, RNASE10, SLC33A2, TIPE3, FANCB, DAB1, RNF183, FLRT3, WDHD1, FOXF2, CPNE5, MYOCD, KREMEN2, UTP15, RHAG, PDLIM5, PPEF2, CNOT6L, CYB5R4, CASP2, PLOD2, NOS3, AHCTF1, CRYL1, NXPH2,
MICOS10, ARID1B, UNC5D, LHFPL1, SECTM1, SLC12A7, PARD3, OPN1LW, HOOK1, PNRC2, TFAP2D, LTK, REG3G, CRIP1, SAR1A, CCDC15, LIX1, EIF4ENIF1, C19orf44, CNGA4, RTCB, CHD1L, PSAPL1, GHRHR, CDH11,
CCDC27, AMELY, IRF7, PGAP1, ZIC2, NELL2, CALHM5, CATSPERG, ALOX12, ZMYND8, PCDHA2, DSG4, SCN2A, KCNG3, PRG2, WFDC1, PELI1, TMEM164, RHCG, GTF3A, CCL5, MPO, ADAM10, ADCY6, MED1,
CSF3R, DCDC1, LRATD1, COL25A1, YIPF5, DNMT3L, PRR14, LAMA4, GRIK5, CXorf66, EIF4EBP1, KCNQ5, RGMA, MAGEB16, TWF2, SELENOK, NT5C2, CDPF1, SCN3B, BAIAP2L2, PTGS2, OSBPL3, TRPS1, SLX9, CGA,
CAPN10, ZFP2, MCM3, TGFB1I1, MPZL1, ZNF778, CYP17A1, ASIC2, BPIFB3, ACTL7B, VPS33A, OSGEP, C16orf96, FERRY3, SLC25A38, C9orf43, SERPINB13, CRY2, ASTN1, RBM4B, PCSK1, FCER2, MBD6, EHF, PAMR1,
TOLLIP, CST11, NLGN2, FZD6, PER1, CSF2RA, CCN4, PRDM1, IYD, NT5DC3, SLC25A35, UQCRQ, MANSC1, CXADR, SHC2, DNAL4, RNF186, FBXL16, MMP17, SPINDOC, EXOC6, SHC1, UBE2G2, MAS1, TREM1,
GPR146, TMEM183A, PDE5A, ALG9, GNAT2, PSME1, ID2, GNG12, RFX3, PRRC1, PPRC1, EPHA2, MIS12, EXT2, DAGLA, LHFPL2, VANGL2, IGSF8, ADAMTS9, MARVELD1, GNAO1, GSTO2, HPCAL4, MFSD2A, FBXL19,
CPA5, PDILT, LRRC10, IGFALS, RELN, CCDC17, MSR1, VAMP2, KCNE3, GEMIN4, LRRC15, CNIH3, MAB21L3, BCAT2, FAH, DNASE1L3, SYN2, BPIFA3, HDDC3, EHD2, SPATA2, BEX4, NTSR2, MCFD2, TSPAN10,
AHSG, SYNPO, FBXL6, SPINT1, RASL11A, BPIFB4, CIDEA, SRSF2, SLC6A6, COMMD1, ADRA2B, FAM76A, SAG, C20orf141, CPSF7, DICER1, CLEC1B, JPH4, HES1, WIZ, MYT1L, POU5F1, IFT54, GSTM1, SLC2A4,
AATF, MORN3, PCDHB5, SLC36A2, NUPR1, CPNE7, RTN4RL1, COMMD3-BMI1, RBM12B, OAF, STAB1, RTL4, MAOB, CIAO3, EPHA7, CENPM, BBS1, BTN2A2, ANKS4B, PTX4, KITLG, TMEM220, SERPINA11, PRR12, RFLNB,
TMEM64, SRSF9, PEX12, VAX1, KNL1, SESTD1, MICAL1, KCNT2, SENP7, TSPAN15, AKR1B10, UTS2B, EMC3, PRKG2, MED7, DCAF7, GNB1L, ATP11B, EFHB, GRN, CEACAM20, POPDC1, NOB1, NBEA, STX5,
HSF5, DLX6, H2BW2, FOXJ2, ANKRD1, NUP153

Set: r4 part of lateral vestibular nucleus
